visual epilepsy
Homo sapiens, Rat Genome Database disease ontology annotations

Visual seizures mainly present as epileptic auras, but can be simple hallucinations related with an occipital origin, or complex hallucinations associated with more anterior regions of the brain. The appearance of lateralised visual phenomena suggests an origin located in the contralateral hemisphere.

Identifier: DOID:11832
Synonyms: childhood occipital visual epilepsy; COVE; Gastaut syndrome; idiopathic childhood occipital epilepsy, Gastaut type; late onset benign occipital epilepsy; Sensory Seizure
Parent terms: is a epilepsy; is a visual cortex disease; is a Neurologic Manifestations
Child terms with annotated genes: PHGDH deficiency (1); PSAT deficiency (1); hypoparathyroidism-retardation-dysmorphism syndrome (1); chromosome 15q13.3 microdeletion syndrome (3); myoclonic-atonic epilepsy (15); EAST syndrome (1); syndromic X-linked intellectual disability 5 (2); craniosynostosis 2 (1); autosomal dominant intellectual developmental disorder 6 (1); microcephaly, seizures, and developmental delay (2); multiple congenital anomalies-hypotonia-seizures syndrome (4); X-linked mental retardation Gustavson type (1); hypermethioninemia due to adenosine kinase deficiency (1); infantile cerebral and cerebellar atrophy with postnatal progressive microcephaly (1); optic atrophy 10 (1); Partington syndrome (1); NEURODEVELOPMENTAL DISORDER WITH HYPOTONIA, SEIZURES, AND ABSENT LANGUAGE (3); Hyper-Beta-Alaninemia (5); Short Stature, Brachydactyly, Intellectual Developmental Disability, and Seizures (1); Cerebroretinal Microangiopathy with Calcifications and Cysts (3); Rigidity and Multifocal Seizure Syndrome, Lethal Neonatal (1); Occipital Cortical Malformations (1); Primary Aldosteronism, Seizures, and Neurologic Abnormalities (1); Microcephaly, Short Stature, and Polymicrogyria with or without Seizures (1); Smith-Kingsmore Syndrome (4); Familial Infantile Convulsions and Paroxysmal Choreoathetosis (2); Dyskinesias, Seizures, and Intellectual Developmental Disorder (1); Neurodevelopmental Disorder with Hypotonia, Microcephaly, and Seizures (1)
Evidence codes: EXP inferred from experiment; IAGP association of genotype and phenotype; ISO sequence orthology

Genes annotated directly (108):
- OPRM1 (opioid receptor mu 1): EXP from CTD PMID:1675896
- LETM1 (leucine zipper and EF-hand containing transmembrane protein 1): EXP from CTD PMID:14706454
- PNKP (polynucleotide kinase 3'-phosphatase): EXP from CTD PMID:20118933
- REST (RE1 silencing transcription factor): EXP from CTD PMID:21905079
- GNB3 (G protein subunit beta 3): EXP from CTD PMID:18855531
- KCNA2 (potassium voltage-gated channel subfamily A member 2): EXP from CTD PMID:25751627
- CCL5 (C-C motif chemokine ligand 5): ISO PMID:20940264
- TSC2 (TSC complex subunit 2): EXP from CTD PMID:21062901
- CHRNA4 (cholinergic receptor nicotinic alpha 4 subunit): EXP from CTD PMID:10942032
- SLC8A1 (solute carrier family 8 member A1): EXP from CTD PMID:20888801
- ADORA2A (adenosine A2a receptor): EXP from CTD PMID:19488739
- GAMT (guanidinoacetate N-methyltransferase): EXP from CTD PMID:15651030
- CHRNA5 (cholinergic receptor nicotinic alpha 5 subunit): EXP from CTD PMID:14996991
- ADCYAP1 (adenylate cyclase activating polypeptide 1): EXP from CTD PMID:29673861
- LEP (leptin): EXP from CTD PMID:17993459
- PLPPR1 (phospholipid phosphatase related 1): EXP from CTD PMID:23266720
- TCF4 (transcription factor 4): EXP from CTD PMID:18728071
- INS (insulin): EXP from CTD PMID:14714756
- TSC1 (TSC complex subunit 1): EXP from CTD PMID:28215400
- OXT (oxytocin/neurophysin I prepropeptide): EXP from CTD PMID:19397503
- SSTR2 (somatostatin receptor 2): EXP from CTD PMID:16771832
- TRH (thyrotropin releasing hormone): EXP from CTD PMID:10443546
- NGF (nerve growth factor): EXP from CTD PMID:18815271
- POLG (DNA polymerase gamma, catalytic subunit): EXP from CTD PMID:20138553
- INS-IGF2 (INS-IGF2 readthrough): ISO from CTD PMID:3084764
- ALAD (aminolevulinate dehydratase): EXP from CTD PMID:19798568
- RBFOX1 (RNA binding fox-1 homolog 1): EXP from CTD PMID:21623373
- SST (somatostatin): EXP from CTD PMID:16771832
- HTR1B (5-hydroxytryptamine receptor 1B): EXP from CTD PMID:2533336
- AGT (angiotensinogen): EXP from CTD PMID:16771832
- PTGS2 (prostaglandin-endoperoxide synthase 2): EXP from CTD PMID:14518562
- CHRNB4 (cholinergic receptor nicotinic beta 4 subunit): EXP from CTD PMID:14996991
- FOXG1 (forkhead box G1): EXP from CTD PMID:18627055
- GABRA5 (gamma-aminobutyric acid type A receptor subunit alpha5): EXP from CTD PMID:8985701
- PIGM (phosphatidylinositol glycan anchor biosynthesis class M): EXP from CTD PMID:16767100
- ABCB1 (ATP binding cassette subfamily B member 1): ISO from CTD PMID:17437408
- SLC6A2 (solute carrier family 6 member 2): EXP from CTD PMID:15911120
- MECP2 (methyl-CpG binding protein 2): EXP from CTD PMID:19921286
- BCHE (butyrylcholinesterase): EXP from CTD PMID:18597747
- HCN1 (hyperpolarization activated cyclic nucleotide gated potassium channel 1): EXP from CTD PMID:20384728
- ALPL (alkaline phosphatase, biomineralization associated): EXP from CTD PMID:27466191
- PRKCD (protein kinase C delta): EXP from CTD PMID:25895139
- IL1B (interleukin 1 beta): EXP from CTD PMID:16824509
- FAAH (fatty acid amide hydrolase): EXP from CTD PMID:25933444
- POMC (proopiomelanocortin): EXP from CTD PMID:1656808
- NOS2 (nitric oxide synthase 2): EXP from CTD PMID:19559095
- CNNM2 (cyclin and CBS domain divalent metal cation transport mediator 2): EXP from CTD PMID:23027747
- GRIK1 (glutamate ionotropic receptor kainate type subunit 1): EXP from CTD PMID:12080343
- BDNF (brain derived neurotrophic factor): EXP from CTD PMID:15781040
- ACAT1 (acetyl-CoA acetyltransferase 1): EXP from CTD PMID:23266720
- APEX1 (apurinic/apyrimidinic endodeoxyribonuclease 1): EXP from CTD PMID:20446108
- DRD1 (dopamine receptor D1): EXP from CTD PMID:1451735
- HTR1A (5-hydroxytryptamine receptor 1A): EXP from CTD PMID:12646302
- APOE (apolipoprotein E): EXP from CTD PMID:23266720
- CYP11A1 (cytochrome P450 family 11 subfamily A member 1): EXP from CTD PMID:19125849
- NCKAP1 (NCK associated protein 1): IAGP from ClinVar PMID:25741868
- NPY (neuropeptide Y): EXP from CTD PMID:15451008
- KCNJ11 (potassium inwardly rectifying channel subfamily J member 11): EXP from CTD PMID:18021373
- SLC12A5 (solute carrier family 12 member 5): EXP from CTD PMID:20086212
- SIGMAR1 (sigma receptor chaperone 1): EXP from CTD PMID:11684152
- CHRNA7 (cholinergic receptor nicotinic alpha 7 subunit): EXP from CTD PMID:10565853
- CRH (corticotropin releasing hormone): EXP from CTD PMID:11074187
- MT3 (metallothionein 3): EXP from CTD PMID:23266720
- PAM (peptidylglycine alpha-amidating monooxygenase): EXP from CTD PMID:19815072
- GABRA1 (gamma-aminobutyric acid type A receptor subunit alpha1): EXP from CTD PMID:30949046
- SLC30A1 (solute carrier family 30 member 1): EXP from CTD PMID:23266720
- ABAT (4-aminobutyrate aminotransferase): EXP from CTD PMID:10407778
- NGFR (nerve growth factor receptor): EXP from CTD PMID:10436046
- CHRNA3 (cholinergic receptor nicotinic alpha 3 subunit): EXP from CTD PMID:15275829
- CLU (clusterin): EXP from CTD PMID:23266720
- SLC8A3 (solute carrier family 8 member A3): EXP from CTD PMID:20888801
- KCNQ2 (potassium voltage-gated channel subfamily Q member 2): EXP from CTD PMID:27602407
- CAT (catalase): EXP from CTD PMID:18096215
- FGF2 (fibroblast growth factor 2): EXP from CTD PMID:21269288
- IFNB1 (interferon beta 1): EXP from CTD PMID:12432978
- PVALB (parvalbumin): EXP from CTD PMID:18495095
- ABCC2 (ATP binding cassette subfamily C member 2): EXP from CTD PMID:16504477
- IMPA1 (inositol monophosphatase 1): EXP from CTD PMID:17460611
- SENP2 (SUMO specific peptidase 2): EXP from CTD PMID:34509475
- SLC1A1 (solute carrier family 1 member 1): EXP from CTD PMID:23262392
- ATP7A (ATPase copper transporting alpha): EXP from CTD PMID:22815746
- NOS1 (nitric oxide synthase 1): EXP from CTD PMID:8749039
- IDH2 (isocitrate dehydrogenase (NADP(+)) 2): EXP from CTD PMID:27469509
- IL6 (interleukin 6): EXP from CTD PMID:12836160
- MPDZ (multiple PDZ domain crumbs cell polarity complex component): EXP from CTD PMID:14960011
- PDYN (prodynorphin): EXP from CTD PMID:1675896
- TBCD (tubulin folding cofactor D): EXP from CTD PMID:27666370
- CCR5 (C-C motif chemokine receptor 5): ISO PMID:20940264
- CHRM1 (cholinergic receptor muscarinic 1): EXP from CTD PMID:10069499
- FOS (Fos proto-oncogene, AP-1 transcription factor subunit): EXP from CTD PMID:11955713
- ADRA1B (adrenoceptor alpha 1B): EXP from CTD PMID:19125850
- CCK (cholecystokinin): EXP from CTD PMID:6265841
- ACHE (acetylcholinesterase (Yt blood group)): EXP from CTD PMID:19941057
- CHAT (choline O-acetyltransferase): EXP from CTD PMID:19941057
- SOD2 (superoxide dismutase 2): EXP from CTD PMID:20446108
- CNR1 (cannabinoid receptor 1): EXP from CTD PMID:12954810
- SYN2 (synapsin II): EXP from CTD PMID:18701217
- DRD2 (dopamine receptor D2): EXP from CTD PMID:11860278
- DRD3 (dopamine receptor D3): EXP from CTD PMID:18566292
- OPRK1 (opioid receptor kappa 1): EXP from CTD PMID:1675896
- CDKL5 (cyclin dependent kinase like 5): EXP from CTD PMID:22264704
- GAD2 (glutamate decarboxylase 2): EXP from CTD PMID:8954991
- SLC6A1 (solute carrier family 6 member 1): EXP from CTD PMID:11074187
- MIB1 (MIB E3 ubiquitin protein ligase 1): EXP from CTD PMID:20943912
- SLC2A1 (solute carrier family 2 member 1): EXP from CTD PMID:10980529
- SLC17A7 (solute carrier family 17 member 7): EXP from CTD PMID:18495095
- GHRL (ghrelin and obestatin prepropeptide): EXP from CTD PMID:19429016
- NRP2 (neuropilin 2): EXP from CTD PMID:18657176

Further genes annotated to more specific terms (56):
ADARB1, ADK, ANKRD44, AP1S2, ARX, ATP1A3, BRAT1, CACNA1A, CACNA1D, CCDC40, CHD2, CIC, CTC1, CUL4B, DEAF1, DNM1, FMR1, GLS, GRIA3, GRIN2B, HECW2, IQSEC2, KCNJ10, KLF13, LAMC3,
LIMK1, MED17, MSX2, MTOR, MVP-DT, NUBPL, NUSAP1, OTUD7A, PHGDH, PIGA, PIGN, PIGQ, PIGT, PIK3R1, PIK3R2, POT1, PRMT7, PRRT2, PSAT1, RBMX, RTN4IP1, RTTN, SCN1B, SCN2A, SCN8A,
SLC25A42, SRGAP2, STN1, TBC1D24, TBCE, TRA2B
